C-22 sterol desaturase (NADPH) activity
Aspergillus nidulans FGSC A4, Gene Ontology annotations

Catalysis of the reaction: 5-dehydroepisterol + H+ + NADPH + O2 = ergosta-5,7,22,24(28)-tetraen-3beta-ol + 2 H2O + NADP+. This reaction is the introduction of a double bond between the C-22 and C-23 carbons of certain sterols. Also converts sitosterol and 24-epi-campesterol to stigmasterol and brassicasterol, respectively.

Identifier: GO:0000249
Parent terms: is a sterol desaturase activity
Aspect: molecular function
Evidence codes: IEA electronic annotation

Genes annotated directly (1):
- erg5 (C-22 sterol desaturase): enables, IEA
